# GO0006606 protein import into nucleus

Organism: Mus musculus
Source: miEAA, miRWalk GO mature

microRNAs (21):
mmu-miR-106b-5p, mmu-miR-362-5p, mmu-miR-340-5p, mmu-miR-17-5p, mmu-miR-106a-5p, mmu-miR-30e-5p, mmu-miR-24-3p, mmu-miR-223-3p, mmu-miR-15a-5p, mmu-miR-34b-5p, mmu-miR-26a-5p, mmu-miR-149-5p, mmu-miR-20a-5p, mmu-let-7b-5p, mmu-miR-93-5p, mmu-miR-190a-5p, mmu-miR-301b-3p, mmu-miR-541-5p, mmu-miR-19b-3p, mmu-miR-7b-5p, mmu-miR-425-5p
